Organism: Homo sapiens
Source: ChEA3 tissue library, adipose
Content: genes co-expressed with the factor in samples of this tissue

Co-expressed genes (300):
ITGA4, SOCS5, GPSM2, MAN2A1, IFT80, ATP8B2, SLC35F5, ATM, FBXO30, TUT7, RPS6KC1, RASSF8, TCF12, ZZZ3, DNAJC13, BLTP3B, FKTN, SPCS3, BEND6, ADAM10, TRPM7, GTF3C4, RALGPS2, TMTC3, ZBTB38,
IKZF2, JAM3, DPY19L3, CAND1, OSBPL3, SLC38A1, CD109, RAB8B, AFF4, SEC31A, UBXN7, EXOC8, ADD3, HDLBP, CHML, SMARCAD1, NCOA3, TAF2, PRKD3, CHM, ZSCAN23, CHIC1, SMARCA5, N4BP2, SKIC3,
TWSG1, FNDC3A, PTAR1, ATP11C, LMAN1, BNC2, MAP4K5, CAMK4, SGTB, RLIM, BCAT1, SCRN1, UHRF2, PDGFRA, GNAI3, TSPAN5, ANKRD28, HYCC1, HACD4, SEC24A, CLTC, DOCK10, SLC4A7, RAB23, SYT11,
WASHC4, USP37, ARL4C, BACH1, ZNF286A, GNB4, TBC1D19, AP4E1, UTP25, ITGAV, MIB1, CERKL, MAP1A, TMEM263, MYOF, SPAST, PSME4, TENT5A, PRKCA, KLHL9, MBOAT2, TNPO1, ADAMTSL1, ZDHHC20, EDEM3,
TRIM2, GMPS, CCDC6, SLC39A10, SIKE1, TP53BP1, C14orf132, KIAA1586, PRRC1, LPAR1, PGM2L1, MTCL1, COPB1, KLHL28, PCNX4, FAM114A1, HEATR1, ZDBF2, FAP, FAM171B, CAMK2D, NEK10, ZBTB41, NUFIP2, TRAPPC11,
SSX2IP, SOCS6, ZBTB24, SLMAP, GPR161, TPP2, RBM12, MAP4K4, STT3B, ACAP2, ARL5B, SAMD9, LTBP1, STK17B, SLC26A2, KDM5B, AK5, FKBP14, ZBTB11, SLC44A1, TEX10, ATP10D, OSBPL8, USP46, EFR3A,
LRCH2, SLC38A2, MINDY2, TMED7, DSEL, PDE7B, NEDD1, PAMR1, SLC36A4, HS2ST1, ANKIB1, SGMS2, BBX, STXBP5, PSD3, LTN1, TASOR2, TRAM2, NUP50, RTTN, WDFY1, LRIG3, WEE1, HEPH, DOCK7,
GPX8, S1PR2, NIPAL3, TCP11L1, AHNAK2, EIF2AK4, ADAM9, ZNF81, ELOVL4, SYNJ2, DPP4, NXPE3, CLDN11, SOCS4, NRAS, REPS1, PRKG1, PIGCP1, ANKRD50, TNFRSF19, PAQR3, CLIC4, ZBTB43, XPR1, PDP1,
SACS, DIS3, COL6A3, TBX18, MSANTD4, SEMA5A, MYO1B, COPB2, NPAT, ANKRD13C, TMEM65, TNKS, SMAD5, REV3L, ZNF623, EPRS1, RBFOX2, ATL1, UGGT1, SRPK2, SPTY2D1, ZNF184, BARD1, TBC1D23, LIN54,
RAB39B, ZNF699, PTPN13, COPA, TGS1, FSBP, SEC24D, USP32, MSH6, ZNF280C, TMEM181, CAMSAP2, STAG1, ZSCAN20, KITLG, OTULIN, RAPGEF6, BAG2, ZSCAN12, DPY19L1, ZNF484, PTGFR, FRMD6, PIGK, ZDHHC13,
EVC2, DYNC2H1, CDK14, FAS, ZMYM1, UGDH, EDEM1, CDK6, DHX57, RB1CC1, DZIP1, PCDHGA11, CDC27, FBXL4, AGPAT4, ANKRD13A, LAMC1, BRCA2, G3BP2, FBN1, PDCL, NIBAN1, MOB1A, ZNF354C, UST,
SETX, TMOD3, VCAN, ZNF516, SLC9A7, IPO7, EID3, LRRC58, TOGARAM1, CSNK1G3, MAP9, KDM1B, IFNE, SPRED1, VGLL3, PDS5A, C1GALT1, MAP3K7, ZC3HAV1L, DHX29, TASOR, GTF2H1, ALDH1L2, PIP4K2A, EPG5

Transcription factor: KLF12 (KLF transcription factor 12)
